Organism: Homo sapiens
Source: Probes & Drugs

Targets (6):
- CHRM3 (cholinergic receptor muscarinic 3): antagonist; biochemical pActivity 8.9; drug target
- CHRM4 (cholinergic receptor muscarinic 4): antagonist; biochemical pActivity 8.3
- CHRM1 (cholinergic receptor muscarinic 1): antagonist; biochemical pActivity 8.64; cellular pActivity 7.78
- CHRM2 (cholinergic receptor muscarinic 2): antagonist; biochemical pActivity 7.6
- KCNH2 (potassium voltage-gated channel subfamily H member 2): biochemical pActivity 4.54
- CHRM5 (cholinergic receptor muscarinic 5): antagonist; biochemical pActivity 8.4

Compound: HEXOCYCLIUM
